GO term: choline:sodium symporter activity
Species: Rattus norvegicus
Database: Gene Ontology annotations
Description: Enables the transfer of a solute or solutes from one side of a membrane to the other according to the reaction: choline(out) + Na+(out) = choline(in) + Na+(in).
Identifier: GO:0005307
Synonyms: sodium/choline symporter activity
Parent terms: is a choline transmembrane transporter activity; is a solute:sodium symporter activity
Aspect: molecular function
Evidence codes: EXP inferred from experiment; IBA biological aspect of ancestor; IEA electronic annotation; ISO sequence orthology; ISS sequence or structural similarity

Genes annotated directly (1):
- Slc5a7 (solute carrier family 5 member 7): enables, EXP PMID:10649566; ISS; IBA; IEA; 1 more
